Organism: Homo sapiens
Source: miEAA, miRPathDB GO Molecular function mature

microRNAs (4):
- hsa-miR-107
- hsa-miR-128-3p
- hsa-miR-152-3p
- hsa-miR-29a-3p

microRNA set: phosphatidylinositol 3-kinase regulator activity
